Organism: Homo sapiens
Source: CellMarker 2.0
Tissue: Undefined
Condition: normal

Marker genes (2):
- OLR1 (oxidized low density lipoprotein receptor 1): review (PMID 33979585)
- S100A9 (S100 calcium binding protein A9): review (PMID 33979585)

Cell type: Myeloid derived suppressor cell (MDSC), Undefined
Cell Ontology: CL:0000889
Papers: MDSC: Markers, development, states, and unaddressed complexity. Immunity 2021 (PMID 33979585)
